Signature: Leukemia_Li07_18genes
Species: Homo sapiens
Database: GeneSigDB
Description: Supplementary Table1c Genes over-expressed in the highest PKC-? expressing (quartile 4) DLBCL patients: Cancer development
Tissue: Leukemia
Study organism: Human
Platform: affy_Hu6800
Source paper: PMID 17313671, SuppTable1c1

Genes (18):
FUT8, SPI1, LYN, TGFBR2, NME4, RASSF5, CXCR2, VEGFB, S100A4, IGF2BP3, PIK3CA, ITGB7, APEX1, RING1, NME3, RAB7A, CD55, RASGRP2
